mitochondrial translation
Homo sapiens, Harmonizome dataset GO Biological Process Annotations 2023

The chemical reactions and pathways resulting in the formation of a protein in a mitochondrion. This is a ribosome-mediated process in which the information in messenger RNA (mRNA) is used to specify the sequence of amino acids in the protein; the mitochondrion has its own ribosomes and transfer RNAs, and uses a genetic code that differs from the nuclear code. (Gene Ontology, GO_0032543)

Link: http://amigo.geneontology.org/amigo/term/GO_0032543
Set type: biological process
Association: gene-biological process associations from curated gene annotations
Measurement: association by literature curation

Genes (99):
- MRPS34 (mitochondrial ribosomal protein S34)
- MRPL38 (mitochondrial ribosomal protein L38)
- MRPS15 (mitochondrial ribosomal protein S15)
- GADD45GIP1 (GADD45G interacting protein 1)
- EARS2 (glutamyl-tRNA synthetase 2, mitochondrial)
- MRPL45 (mitochondrial ribosomal protein L45)
- IARS2 (isoleucyl-tRNA synthetase 2, mitochondrial)
- MRPS31 (mitochondrial ribosomal protein S31)
- MRPL51 (mitochondrial ribosomal protein L51)
- MRPL16 (mitochondrial ribosomal protein L16)
- MRPS7 (mitochondrial ribosomal protein S7)
- MRPS17 (mitochondrial ribosomal protein S17)
- MTRF1 (mitochondrial translation release factor 1)
- GATB (glutamyl-tRNA amidotransferase subunit B)
- QRSL1 (glutaminyl-tRNA amidotransferase subunit QRSL1)
- GATC (glutamyl-tRNA amidotransferase subunit C)
- MRPS27 (mitochondrial ribosomal protein S27)
- MRPL37 (mitochondrial ribosomal protein L37)
- MRPL52 (mitochondrial ribosomal protein L52)
- MRPL39 (mitochondrial ribosomal protein L39)
- TUFM (Tu translation elongation factor, mitochondrial)
- MRPL4 (mitochondrial ribosomal protein L4)
- CHCHD1 (coiled-coil-helix-coiled-coil-helix domain containing 1)
- MRPS21 (mitochondrial ribosomal protein S21)
- MRPS10 (mitochondrial ribosomal protein S10)
- HARS1 (histidyl-tRNA synthetase 1)
- MRPS11 (mitochondrial ribosomal protein S11)
- MRPS5 (mitochondrial ribosomal protein S5)
- MRPL46 (mitochondrial ribosomal protein L46)
- MRPL3 (mitochondrial ribosomal protein L3)
- MRPL50 (mitochondrial ribosomal protein L50)
- MRPL14 (mitochondrial ribosomal protein L14)
- MRPL22 (mitochondrial ribosomal protein L22)
- MRPL9 (mitochondrial ribosomal protein L9)
- MRPL28 (mitochondrial ribosomal protein L28)
- MRPL10 (mitochondrial ribosomal protein L10)
- AURKAIP1 (aurora kinase A interacting protein 1)
- MRPS33 (mitochondrial ribosomal protein S33)
- MTIF3 (mitochondrial translational initiation factor 3)
- DROSHA (drosha ribonuclease III)
- MRPS16 (mitochondrial ribosomal protein S16)
- MRPS9 (mitochondrial ribosomal protein S9)
- NDUFA7 (NADH:ubiquinone oxidoreductase subunit A7)
- MRPS22 (mitochondrial ribosomal protein S22)
- RARS2 (arginyl-tRNA synthetase 2, mitochondrial)
- MRPL2 (mitochondrial ribosomal protein L2)
- MTRF1L (mitochondrial translation release factor 1 like)
- MRPL48 (mitochondrial ribosomal protein L48)
- MRPL49 (mitochondrial ribosomal protein L49)
- MRPS18B (mitochondrial ribosomal protein S18B)
- MRPL33 (mitochondrial ribosomal protein L33)
- MTG1 (mitochondrial ribosome associated GTPase 1)
- MRPL30 (mitochondrial ribosomal protein L30)
- TSFM (Ts translation elongation factor, mitochondrial)
- MRPL54 (mitochondrial ribosomal protein L54)
- MRPL34 (mitochondrial ribosomal protein L34)
- MRPL17 (mitochondrial ribosomal protein L17)
- MRPL47 (mitochondrial ribosomal protein L47)
- MTIF2 (mitochondrial translational initiation factor 2)
- MRPL41 (mitochondrial ribosomal protein L41)
- MRPL19 (mitochondrial ribosomal protein L19)
- MRPS25 (mitochondrial ribosomal protein S25)
- MRPL27 (mitochondrial ribosomal protein L27)
- MRPL13 (mitochondrial ribosomal protein L13)
- MRPS28 (mitochondrial ribosomal protein S28)
- FASTKD2 (FASTK mitochondrial RNA regulator 2)
- MRPL1 (mitochondrial ribosomal protein L1)
- MRPL55 (mitochondrial ribosomal protein L55)
- MRPL58 (mitochondrial ribosomal protein L58)
- MRPS23 (mitochondrial ribosomal protein S23)
- MRPS6 (mitochondrial ribosomal protein S6)
- MRPL57 (mitochondrial ribosomal protein L57)
- MRPL12 (mitochondrial ribosomal protein L12)
- MRPL40 (mitochondrial ribosomal protein L40)
- MRPL36 (mitochondrial ribosomal protein L36)
- MRPL42 (mitochondrial ribosomal protein L42)
- MRPL53 (mitochondrial ribosomal protein L53)
- MRPL21 (mitochondrial ribosomal protein L21)
- MRPL24 (mitochondrial ribosomal protein L24)
- MRPS26 (mitochondrial ribosomal protein S26)
- MRPS18C (mitochondrial ribosomal protein S18C)
- GFM1 (G elongation factor mitochondrial 1)
- PTCD3 (pentatricopeptide repeat domain 3)
- MRPS18A (mitochondrial ribosomal protein S18A)
- MRPL18 (mitochondrial ribosomal protein L18)
- MRPL20 (mitochondrial ribosomal protein L20)
- MRPS12 (mitochondrial ribosomal protein S12)
- MRPL11 (mitochondrial ribosomal protein L11)
- MRPL43 (mitochondrial ribosomal protein L43)
- MRPL23 (mitochondrial ribosomal protein L23)
- MRPS2 (mitochondrial ribosomal protein S2)
- MRPL44 (mitochondrial ribosomal protein L44)
- MRPS30 (mitochondrial ribosomal protein S30)
- MRPS14 (mitochondrial ribosomal protein S14)
- DAP3 (death associated protein 3)
- MRPL35 (mitochondrial ribosomal protein L35)
- GFM2 (GTP dependent ribosome recycling factor mitochondrial GFM2)
- LARS2 (leucyl-tRNA synthetase 2, mitochondrial)
- MRPS24 (mitochondrial ribosomal protein S24)
